# PMC4946465-txd-1-e19-s001.xlsx-null DN-Table A Statistics Of Null Down DEGs In DBD Investigation

Organism: Homo sapiens
Source: Enrichr library Rummagene signatures
Set type: gene sets mined from supplementary tables of open-access papers
Resource: https://rummagene.com/

Labelled down (187):
RPS3, DNLZ, AURKAIP1, RPL24, FOSB, MRPL28, ASGR2, RPL8, MRPL24, RPL36A, PTH1R, MRPL12, MRPL52, SURF2, MYL6, NDUFB7, NAT14, MRPL14, COA3, MICOS13, RAMP1, BBLN, MRPL41, RPL18, CISD3,
COX7A1, NDUFB2, RTEL1, RANGRF, RPL12, S100A13, DPM3, RPL18A, POLR2L, TFPT, LSM7, ANGPTL4, MT2A, CITED4, RPS15, ISOC2, MTFP1, EXOSC4, DNAJC17, POLR2J3, RPL37, UBA52, RPL27A, EGFL7, C8G,
EEF1D, GAMT, RPS5, CHMP2A, COX6B1, H2AJ, RPS29, SPRN, COMTD1, GCHFR, SSR4, ZNHIT2, NDUFB10, POLR2J, CCS, CCDC12, BCL7C, CHCHD5, NENF, UQCR11, KRTCAP2, RPS9, NDUFS5, ITLN1, MRPL54,
COX6C, MCRIP2, SNRNP35, MSRB2, RPS11, FDX2, INAFM1, MT1X, CHCHD10, TSSC4, ANTKMT, RPL22L1, MRPS12, COX4I1, NDUFA11, ARMC5, PQBP1, NUDC, PPAN, GADD45G, PAXX, RPL9, KIF22, RPL37AP8, RPS20,
FBXL15, BRMS1, ATP5ME, SLX9, RPL37A, FAM174C, CCDC85B, NDUFS8, RPL28, TMSB10, UBXN1, NDUFC2, RPL36AL, NDUFC2-KCTD14, FBL, JOSD2, CHKB, PPAN-P2RY11, RPL34, VAMP5, NDUFS6, STARD10, TIMM10, SNRPD2, RPS16,
TRAPPC5, RPL32, RPS19BP1, NOSIP, SERF2, EDF1, REX1BD, RPL13, RABAC1, GSTP1, PSMB3, HINT2, NMRAL1, BLOC1S1, NDUFA3, RPS24, ARMC12, MYL6B, SCAND1, GPIHBP1, SDS, NAA38, RPS12, RPS27A, TPGS1,
PET100, NNMT, SDSL, RPL35A, RPS15A, FAAP20, RPLP1, IGFBP6, WDR74, SNCG, NRTN, COMMD6, PSMG3, ARL6IP4, RNASEH2C, RPL17, DPM2, NDUFAF8, MRPS17, EIF3K, LAMTOR2, POLR2J2, ATP5MJ, ZNRD2, FKBP2,
ITLN2, NDUFB9, RPL39, RPL27, MRPL27, METRN, THOP1, NDUFB1, NDUFB11, TXNDC17, MTLN, NME1

Study: PMC4946465
